Organism: Arabidopsis thaliana
Source: miEAA, NPInter mature

microRNAs (1):
ath-miR838

microRNA set: AT1G12010
